Organism: Rattus norvegicus
Source: Rat Genome Database disease ontology annotations
Evidence codes: ISO sequence orthology; ISS sequence or structural similarity

Genes annotated directly (2):
- Dctn1 (dynactin subunit 1): ISO from CTD; ISO from OMIM; ISO from ClinVar PMID:15326253; 4 more
- Tardbp (TAR DNA binding protein): ISO PMID:28789478

Disease: Perry syndrome
A syndrome characterized by parkinsonism, hypoventilation, depression, and weight loss and that has material basis in heterozygous mutation in the DCTN1 gene on chromosome 2p13.
Identifier: DOID:0060486
Synonyms: parkinsonism with alveolar hypoventilation and mental depression
Parent terms: is a autosomal dominant disease; is a Parkinsonism; is a syndrome; is a Hypoventilation
